Gene list: t cell receptor complex
Species: Homo sapiens
Database: Harmonizome dataset GO Cellular Component Annotations 2015
Description: A protein complex that contains a disulfide-linked heterodimer of T cell receptor (TCR) chains, which are members of the immunoglobulin superfamily, and mediates antigen recognition, ultimately resulting in T cell activation. The TCR heterodimer is associated with the CD3 complex, which consists of the nonpolymorphic polypeptides gamma, delta, epsilon, zeta, and, in some cases, eta (an RNA splice variant of zeta) or Fc epsilon chains. (Gene Ontology, GO_0042101)
Link: http://amigo.geneontology.org/amigo/term/GO:0042101
Set type: cellular component

Genes (14):
BCL10 CARD11 CD247 CD3D CD3E CD3G CD4 CD8A CD8B PTPN6 STOML2 SYK TRAT1 ZAP70
